Organism: Homo sapiens
Source: Probes & Drugs

Targets (13):
- CA13 (carbonic anhydrase 13): biochemical pActivity 9.15
- CA5B (carbonic anhydrase 5B): biochemical pActivity 7.75
- CA5A (carbonic anhydrase 5A): biochemical pActivity 7.68
- CA1 (carbonic anhydrase 1): biochemical pActivity 8.85
- CA12 (carbonic anhydrase 12): biochemical pActivity 7.89
- CA2 (carbonic anhydrase 2): biochemical pActivity 9.52
- CA14 (carbonic anhydrase 14): biochemical pActivity 9.05
- CA7 (carbonic anhydrase 7): biochemical pActivity 8.54
- CA4 (carbonic anhydrase 4): biochemical pActivity 7.82
- CA15: biochemical pActivity 7.52
- CA6 (carbonic anhydrase 6): biochemical pActivity 7.39
- CA9 (carbonic anhydrase 9): biochemical pActivity 7.41
- CA3 (carbonic anhydrase 3): biochemical pActivity 4.42

Compound: PD005808
